Organism: Gallus gallus
Source: Gene Ontology annotations
Aspect: molecular function
Evidence codes: IBA biological aspect of ancestor; IEA electronic annotation

Genes annotated directly (5):
- PPP2CA: contributes to, IEA
- PTPA: contributes to, IEA
- SSH1 (slingshot homolog 1 (Drosophila)): enables, IBA; IEA
- SSH2: enables, IBA; IEA
- SSH3: enables, IBA; IEA

Genes annotated directly: enables, IEA (35):
A0A8V0ZA37 CDC25A CDKN3 CTDP1 DNAJC6 DUSP16 DUSP26 DUSP3 DUSP6 DUSP7 GAK HTT PDXP PPEF1 PPEF2 PPM1A PPM1B PPM1G PPM1H PPP1CA PPP1CB PPP3R1 PTEN PTPMT1 PTPN1
PTPN12 PTPN22 PTPRA PTPRS RNGTT SSU72 TNS2 TNS3 TPTE UBLCP1

Genes annotated directly: enables, IBA (4):
- CTDSPL2
- DUSP1
- DUSP4
- DUSP5

Further genes annotated to more specific terms (106):
A0A3Q2U207 A0A8V1A0T2 ACP1 CDC14A CDC14B CPPED1 CTDSP1 CTDSPL DUSP10 DUSP11RC1I DUSP12 DUSP13 DUSP14 DUSP15 DUSP19 DUSP21 DUSP22 DUSP22AL DUSP23 DUSP27 DUSP28 DUSP29 DUSP8 EPM2A EYA1
EYA2 EYA3 EYA4 FRMPD2 ILKAP LCK LOC100857573 LOC100858919 LOC419429 LOC423731 MTM1 MTMR1 MTMR14 MTMR2 MTMR3 MTMR4 MTMR6 MTMR7 MTMR8 PALD1 PDP1 PDP2 PGAM5 PGP PHLPP1
PHLPP2 PHPT1 PHPT1L PP2D1 PPA1 PPA2 PPM1D PPM1E PPM1F PPM1J PPM1K PPM1L PPM1M PPP1CC PPP2CB PPP3CA PPP3CB PPP6C PPTC7 PTP4A1 PTP4A2 PTP4A3 PTPDC1 PTPN11 PTPN13
PTPN14 PTPN2 PTPN21 PTPN23 PTPN3 PTPN4 PTPN5 PTPN6 PTPN7 PTPN9 PTPRB PTPRC PTPRD PTPRE PTPRF PTPRG PTPRJ PTPRK PTPRM PTPRN PTPRO PTPRQ PTPRR PTPRT PTPRU
PTPRVP PTPRZ1 RPAP2 STAMBP TAB1 UBASH3B

GO term: phosphoprotein phosphatase activity
Catalysis of the reaction: a phosphoprotein + H2O = a protein + phosphate. Together with protein kinases, these enzymes control the state of phosphorylation of cellular proteins and thereby provide an important mechanism for regulating cellular activity.
Identifier: GO:0004721
Synonyms: phosphoprotein phosphohydrolase activity; protein phosphatase activity
Parent terms: is a phosphatase activity; is a catalytic activity, acting on a protein
Child terms with annotated genes: protein serine/threonine phosphatase activity (76); protein tyrosine phosphatase activity (98); protein tyrosine/serine/threonine phosphatase activity (75); protein tyrosine/threonine phosphatase activity (4); transmembrane receptor protein phosphatase activity (3); MAP kinase phosphatase activity (19); myosin-light-chain-phosphatase activity (1); protein histidine phosphatase activity (2); histone phosphatase activity (3)
